Organism: Homo sapiens
Source: Harmonizome dataset GeneSigDB Published Gene Signatures
Set type: PubMedID
Association: gene-PubMedID associations by PubMedID of publication reporting gene signature
Measurement: association by data aggregation

Genes (12):
CELA1, MMP12, GZMA, ITIH4, HP, GZMK, FETUB, AGT, DPP7, CSTB, SERPINE1, SERPINA10

Set: 16529784-Table7
Study: PMID:16529784
Link: http://genesigdb.org/genesigdb/signaturedetail.jsp?signatureId=16529784-Table7
